Organism: Homo sapiens
Source: miEAA, Published Age gender mature

microRNAs (208):
hsa-let-7a-3p hsa-let-7b-3p hsa-let-7d-3p hsa-let-7f-2-3p hsa-miR-105-3p hsa-miR-1178-3p hsa-miR-1180-3p hsa-miR-1197 hsa-miR-1207-5p hsa-miR-1225-5p hsa-miR-1228-5p hsa-miR-1234-3p hsa-miR-1244 hsa-miR-1246 hsa-miR-1248 hsa-miR-1252-5p hsa-miR-1255a hsa-miR-1257 hsa-miR-1258 hsa-miR-125a-3p hsa-miR-125b-5p hsa-miR-126-5p hsa-miR-1260a hsa-miR-1261 hsa-miR-1262
hsa-miR-1264 hsa-miR-1268a hsa-miR-1279 hsa-miR-128-3p hsa-miR-1284 hsa-miR-1285-3p hsa-miR-1290 hsa-miR-1302 hsa-miR-1303 hsa-miR-130b-5p hsa-miR-132-5p hsa-miR-1321 hsa-miR-133b hsa-miR-135a-3p hsa-miR-135a-5p hsa-miR-135b-5p hsa-miR-136-5p hsa-miR-145-5p hsa-miR-1468-5p hsa-miR-147b-3p hsa-miR-149-3p hsa-miR-151a-3p hsa-miR-154-5p hsa-miR-181d-5p hsa-miR-1825
hsa-miR-185-3p hsa-miR-186-5p hsa-miR-187-3p hsa-miR-18a-3p hsa-miR-1908-5p hsa-miR-1909-5p hsa-miR-190a-5p hsa-miR-1911-5p hsa-miR-1915-3p hsa-miR-1915-5p hsa-miR-192-5p hsa-miR-194-5p hsa-miR-196b-5p hsa-miR-197-3p hsa-miR-199b-5p hsa-miR-19b-2-5p hsa-miR-204-5p hsa-miR-206 hsa-miR-211-5p hsa-miR-215-5p hsa-miR-219a-2-3p hsa-miR-223-3p hsa-miR-224-5p hsa-miR-23a-5p hsa-miR-23b-3p
hsa-miR-25-5p hsa-miR-26a-2-3p hsa-miR-26b-3p hsa-miR-296-5p hsa-miR-299-3p hsa-miR-299-5p hsa-miR-29a-3p hsa-miR-29a-5p hsa-miR-29b-1-5p hsa-miR-29b-3p hsa-miR-29c-5p hsa-miR-302a-3p hsa-miR-302c-3p hsa-miR-302c-5p hsa-miR-302d-3p hsa-miR-302e hsa-miR-302f hsa-miR-30a-5p hsa-miR-30c-5p hsa-miR-30d-5p hsa-miR-320b hsa-miR-320c hsa-miR-320d hsa-miR-324-3p hsa-miR-328-3p
hsa-miR-330-5p hsa-miR-331-3p hsa-miR-331-5p hsa-miR-337-3p hsa-miR-339-5p hsa-miR-340-3p hsa-miR-342-3p hsa-miR-34a-5p hsa-miR-361-3p hsa-miR-363-5p hsa-miR-369-5p hsa-miR-372-3p hsa-miR-373-3p hsa-miR-373-5p hsa-miR-374b-3p hsa-miR-376a-5p hsa-miR-377-5p hsa-miR-378a-5p hsa-miR-379-3p hsa-miR-379-5p hsa-miR-380-3p hsa-miR-423-5p hsa-miR-425-5p hsa-miR-431-3p hsa-miR-432-5p
hsa-miR-449a hsa-miR-449b-5p hsa-miR-450a-5p hsa-miR-483-5p hsa-miR-484 hsa-miR-488-3p hsa-miR-491-5p hsa-miR-493-3p hsa-miR-499a-5p hsa-miR-502-5p hsa-miR-504-5p hsa-miR-507 hsa-miR-508-3p hsa-miR-509-3p hsa-miR-513a-5p hsa-miR-513b-5p hsa-miR-513c-5p hsa-miR-517a-3p hsa-miR-517c-3p hsa-miR-518c-5p hsa-miR-518f-3p hsa-miR-519a-3p hsa-miR-519b-3p hsa-miR-519e-3p hsa-miR-520a-3p
hsa-miR-520c-3p hsa-miR-520d-5p hsa-miR-520e-3p hsa-miR-520f-3p hsa-miR-522-3p hsa-miR-526b-3p hsa-miR-532-3p hsa-miR-539-5p hsa-miR-541-5p hsa-miR-548a-5p hsa-miR-548b-5p hsa-miR-548c-5p hsa-miR-548h-5p hsa-miR-548i hsa-miR-548j-5p hsa-miR-548l hsa-miR-548m hsa-miR-552-3p hsa-miR-553 hsa-miR-556-3p hsa-miR-562 hsa-miR-569 hsa-miR-574-3p hsa-miR-576-3p hsa-miR-576-5p
hsa-miR-580-3p hsa-miR-582-5p hsa-miR-591 hsa-miR-593-3p hsa-miR-601 hsa-miR-605-5p hsa-miR-609 hsa-miR-615-3p hsa-miR-616-3p hsa-miR-617 hsa-miR-618 hsa-miR-624-5p hsa-miR-625-3p hsa-miR-632 hsa-miR-638 hsa-miR-648 hsa-miR-664a-3p hsa-miR-760 hsa-miR-766-3p hsa-miR-769-3p hsa-miR-770-5p hsa-miR-875-5p hsa-miR-876-3p hsa-miR-885-5p hsa-miR-890
hsa-miR-892a hsa-miR-920 hsa-miR-92a-2-5p hsa-miR-92b-3p hsa-miR-92b-5p hsa-miR-93-3p hsa-miR-939-5p hsa-miR-95-3p

microRNA set: positively correlated with age
